# DSPP

Organism: Homo sapiens
Source: miEAA, miRTarBase mature

microRNAs (20):
hsa-miR-106a-5p, hsa-miR-106b-5p, hsa-miR-126-5p, hsa-miR-142-5p, hsa-miR-17-5p, hsa-miR-20a-5p, hsa-miR-20b-5p, hsa-miR-3609, hsa-miR-4482-3p, hsa-miR-4760-3p, hsa-miR-4795-3p, hsa-miR-4796-3p, hsa-miR-5007-3p, hsa-miR-519d-3p, hsa-miR-526b-3p, hsa-miR-548ah-5p, hsa-miR-5590-3p, hsa-miR-627-3p, hsa-miR-7159-3p, hsa-miR-93-5p
